GO term: cellular respiration
Species: Canis lupus familiaris
Database: Gene Ontology annotations
Description: The enzymatic release of energy from inorganic and organic compounds (especially carbohydrates and fats) which either requires oxygen (aerobic respiration) or does not (anaerobic respiration).
Identifier: GO:0045333
Synonyms: oxidative metabolic process; oxidative metabolism
Parent terms: is a energy derivation by oxidation of organic compounds
Child terms with annotated genes: aerobic respiration (216); respiratory electron transport chain (98)
Aspect: biological process
Evidence codes: IBA biological aspect of ancestor; IEA electronic annotation

Genes annotated directly (1):
- CHCHD5 (coiled-coil-helix-coiled-coil-helix domain containing 5): involved in, IBA; IEA

Genes annotated directly: involved in, IEA (8):
COQ10A, NDUFS1, SDHB, MTLN, A0A8I3S1H7, COQ10B, SDHAF4, NR4A3

Further genes annotated to more specific terms (226):
A0A8I3MB71 A0A8I3MEA4 A0A8I3MKT0 A0A8I3ML02 A0A8I3MLJ4 A0A8I3MN01 A0A8I3MNX6 A0A8I3MTJ4 A0A8I3N0R2 A0A8I3N1E7 A0A8I3N362 A0A8I3N418 A0A8I3N486 A0A8I3N5H2 A0A8I3N6A4 A0A8I3NBV4 A0A8I3NJN4 A0A8I3NKZ9 A0A8I3NMT8 A0A8I3NNC7 A0A8I3NPM4 A0A8I3NQC7 A0A8I3NSX3 A0A8I3NVJ4 A0A8I3NWB8
A0A8I3NYX1 A0A8I3P0U7 A0A8I3P2H8 A0A8I3P3Q2 A0A8I3P4I3 A0A8I3P4M1 A0A8I3P4W9 A0A8I3P6L0 A0A8I3P771 A0A8I3P8C1 A0A8I3P8S6 A0A8I3PDM7 A0A8I3PE35 A0A8I3PEL8 A0A8I3PH64 A0A8I3PHB7 A0A8I3PHH5 A0A8I3PI57 A0A8I3PJX4 A0A8I3PM89 A0A8I3PM93 A0A8I3PRV7 A0A8I3PS87 A0A8I3PSZ0 A0A8I3PUD1
A0A8I3PXG0 A0A8I3PXU1 A0A8I3PZE8 A0A8I3Q2Z9 A0A8I3Q4K5 A0A8I3Q7R7 A0A8I3Q7X5 A0A8I3QBL2 A0A8I3QPR4 A0A8I3RTM4 A0A8I3RTT0 A0A8I3RUB0 A0A8I3RUK5 A0A8I3S0H7 A0A8I3S3J3 A0A8I3S562 A0A8I3S5A9 A0A8I3S9R2 ACO2 ADPGK AIFM2 ALDOA ALDOB ALDOC ATP5F1B
ATP5F1D ATP5F1E ATP5ME ATP5MG ATP5PO ATP8 BLOC1S1 BPGM C2orf69 COA6 COX2 COX4I1 COX4I2 COX5A COX5B COX6A1 COX6A2 COX7A1 COX7A2 COX7A2L COX7B2 COX8A COX8B CS CYCS
CYTB DLAT DLD DLST ENO1 ENO2 ENO3 ENO4 ETFA ETFB ETFDH ETFRF1 F1PKU9 FH GAPDH GAPDHS GCK GPI HK1 HK2 HK3 HKDC1 IDH1 IDH2 IDH3A
IDH3B IDH3G L2HGDH LOC100683076 LOC100683222 LOC100683724 LOC100684842 LOC100684983 LOC100688969 LOC100855425 LOC102151754 LOC102151775 LOC102151856 LOC102153059 LOC102154094 LOC102154486 LOC102155410 LOC106558049 LOC106558132 LOC106558390 LOC106560188 LOC119863903 LOC119866674 LOC119866701 LOC119868178
LOC119876114 LOC119877479 LOC119879505 LOC477441 LOC477508 LOC481849 LOC608048 MDH1B MDH2 MFN2 MIMS2 MT-CO1 MT-CO3 MTFR1 MTFR1L MTFR2 ND1 ND2 ND3 ND4 ND4L ND5 ND6 NDUFA10 NDUFA11
NDUFA12 NDUFA5 NDUFA7 NDUFA8 NDUFAF1 NDUFB2 NDUFB3 NDUFB6 NDUFB8 NDUFB9 NDUFC2 NDUFS2 NDUFS4 NDUFS6 NDUFS7 NDUFS8 NDUFV1 NDUFV2 OGDH OGDHL OXA1L PDHA1 PDHX PFKL PFKM
PFKP PGAM1 PGAM2 PGK1 PGK2 PINK1 PKLR PKM PLEC SDHA SDHAF2 SDHC SDHD SIRT3 STOML2 SUCLA2 SUCLG1 SUCLG2 TPI1 UCP2 UQCC3 UQCR11 UQCRFS1 UQCRH UQCRQ
VPS54
